Organism: Mus musculus
Source: MSigDB 2026.2.Mm, Mammalian Phenotype Ontology

Members (12):
- 4933434E20Rik
- Adamts3 (ADAM metallopeptidase with thrombospondin type 1 motif 3)
- B9d2 (B9 protein domain 2)
- Chst11 (carbohydrate sulfotransferase 11)
- Chtop (chromatin target of PRMT1)
- Cmip (c-Maf inducing protein)
- Col4a2 (collagen, type IV, alpha 2)
- Psph (phosphoserine phosphatase)
- Rala (Ras like proto-oncogene A)
- Sh3pxd2a (SH3 and PX domains 2A)
- Slc20a2 (solute carrier family 20, member 2)
- Slc25a20 (solute carrier family 25 (mitochondrial carnitine/acylcarnitine translocase), member 20)

Gene set: MP_EMBRYO_CYST
presence of one or more abnormal membranous sacs in any portion of embryonic tissue
Exact source: MP:0014019
